Organism: Homo sapiens
Source: Enrichr library Rare Diseases AutoRIF ARCHS4 Predictions
Set type: genes associated with a disease
Resource: https://amp.pharm.mssm.edu/geneshot/

Genes (200):
IFNGR2, RPS6KA1, CASP5, GBP2, TCIRG1, MEFV, TNFAIP2, ARHGAP27, SPI1, SECTM1, ARHGAP9, CSF2RB, ARHGAP30, GLT1D1, ITGAM, ARAP1, RASSF2, VASP, NOD2, ELF4, TLR6, ARHGAP25, HELZ2, PLCB2, CORO1A,
WIPF1, LAPTM5, AQP9, IL10RA, FCER1G, ARHGAP45, FGR, PARP14, UNC93B1, PPM1M, MXD1, TLR1, SQOR, SIGLEC1, CLEC4E, RHOG, FCGR2C, STX11, CASP4, BCL6, CD53, ADGRE2, TLR2, TMEM127, DPEP2,
DDX60L, PIK3CD, PRKCD, SLC43A2, THEMIS2, CYTH4, MOB3A, PIK3AP1, BCL3, NAMPT, TLR4, NCF1B, PLBD1, GPSM3, LGALS9, SLC11A1, VNN2, RNF19B, EFHD2, MGAT1, HK3, MCL1, EHBP1L1, SELPLG, CDC42SE1,
CLEC7A, VSIR, TBXAS1, TNFRSF1B, JAML, NPL, NLRC5, CPPED1, C5AR1, LCP2, MPEG1, WAS, AC018755.18, SIRPA, NCF4, NFKB2, LILRB2, ADA2, SIGLEC9, PTAFR, SBNO2, MAN2B1, LILRA1, MX2, LILRB1,
DOK3, TRIM25, SIRPB2, EVI2B, HRH2, ATG16L2, LYN, MYO1G, CYTH1, CEACAM3, DHX58, CCR5, APOBR, HLA-E, CCR1, CD4, FPR1, NINJ1, PLEKHO2, PIK3R5, AP5B1, SIGLEC14, NFAM1, IRF9, LRRC25,
MYO1F, HCLS1, TAP1, RASSF5, FMNL1, DOCK2, CYBB, LILRA5, APBB1IP, RIN3, ZC3H12A, TREM1, LILRB4, LILRA2, NBEAL2, ZDHHC18, RASGRP4, PARVG, P2RY13, LSP1, TNFRSF10C, PPP1R18, ALOX5, CHST15, NADK,
AMPD3, GMIP, TNIP1, MYO9B, LILRB3, MNDA, EHD1, SIRPB1, NCF1, APOBEC3A, OSCAR, GPR84, NCKAP1L, EMILIN2, ITGAX, PILRA, ARRB2, TLR8, STXBP2, NCF1C, ELL, ADAM8, HLA-A, FPR2, PTPRE,
AOAH, ABTB1, IRF1, ACSL1, RNF149, CTSS, STAT6, HLA-B, ADCY7, SIGLEC5, VAV1, SLC15A3, CD300LB, LITAF, IL17RA, NCF2, IL6R, ADGRE5, LCP1, CFP, HCK, SMAP2, PTPRC, LILRA6, TYMP

Set: Neonatal onset multisystem inflammatory disease (NOMID)
